protein destabilization
Gallus gallus, Gene Ontology annotations

Any process that decreases the stability of a protein, making it more vulnerable to degradative processes or aggregation.

Identifier: GO:0031648
Synonyms: negative regulation of protein stability; protein destabilisation
Parent terms: is a regulation of protein stability
Aspect: biological process
Evidence codes: IEA electronic annotation; ISS sequence or structural similarity

Genes annotated directly (1):
- DIEXF (digestive organ expansion factor homolog (zebrafish)): involved in, IEA; ISS

Genes annotated directly: involved in, IEA (21):
- RAD23A (RAD23 homolog A, nucleotide excision repair protein)
- CUL3 (cullin 3)
- GGA3 (golgi associated, gamma adaptin ear containing, ARF binding protein 3)
- RNF139 (ring finger protein 139)
- KDM8 (lysine demethylase 8)
- MUL1 (mitochondrial E3 ubiquitin protein ligase 1)
- SIRT1 (sirtuin 1)
- CDC73 (cell division cycle 73)
- CTSH (cathepsin H)
- SRC (SRC proto-oncogene, non-receptor tyrosine kinase)
- VPS35 (VPS35 retromer complex component)
- SENP2 (SUMO specific peptidase 2)
- GSN (gelsolin)
- SERF2 (small EDRK-rich factor 2)
- CAPN3 (calpain 3)
- D2HGDH (D-2-hydroxyglutarate dehydrogenase)
- MYLIP (myosin regulatory light chain interacting protein)
- MDM2 (MDM2 proto-oncogene)
- PARK2 (parkin RBR E3 ubiquitin protein ligase)
- NR1D1 (nuclear receptor subfamily 1 group D member 1)
- HTT (huntingtin)
